Herpestes pulverulentus: curated Gene Ontology annotations
Source: UniProt-GOA
Evidence codes: ISS sequence or structural similarity

mitochondrial inner membrane (cellular component, GO:0005743)
- MT-CYB (Cytochrome b): located in, ISS
